# Calcification of the auricular cartilage

Organism: Homo sapiens
Source: Human Phenotype Ontology gene annotations

Ossification affecting the external ear cartilage.

Genes with this phenotype in their diseases (4):
- MGP (matrix Gla protein): Keutel syndrome (OMIM:245150)
- ABCC6 (ATP binding cassette subfamily C member 6): Generalized arterial calcification of infancy (ORPHA:51608, very rare)
- ENPP1 (ectonucleotide pyrophosphatase/phosphodiesterase 1): Generalized arterial calcification of infancy (ORPHA:51608, very rare)
- ZBTB20 (zinc finger and BTB domain containing 20): Primrose syndrome (OMIM:259050, 8/14); Intellectual disability-cataracts-calcified pinnae-myopathy syndrome (ORPHA:3042, very frequent)

Identifier: HP:0005103
Synonyms: Cartilaginous ossification of pinnae; Ossification of pinnae; Petrified ear
Parent terms: is a Abnormal pinna morphology; is a Calcification of cartilage
